Organism: Homo sapiens
Source: Orphanet rare diseases and associated genes

Associated genes (1):
- ALDOB (aldolase, fructose-bisphosphate B): disease-causing germline mutation(s), PMID:20848650

Disease: Hereditary fructose intolerance
Hereditary fructose intolerance (HFI) is an autosomal recessive disorder of fructose metabolism, resulting from a deficiency of hepatic fructose-1-phosphate aldolase activity and leading to gastrointestinal disorders and postprandial hypoglycemia following fructose ingestion. HFI is a benign condition when treated, but it is life-threatening and potentially fatal if left untreated.
Identifier: ORPHA:469
Parent terms: is a Disorder of fructose metabolism; is a Disorder of carbohydrate absorption and transport; is a Congenital intestinal transport defect; is a Nephropathy secondary to a storage or other metabolic disease; is a Rare metabolic liver disease; is a Rare disorder potentially indicated for liver transplant
